7-beta-hydroxysteroid dehydrogenase (NADP+) activity
Danio rerio, Gene Ontology annotations

Catalysis of the reaction: a 7-beta-hydroxysteroid + NADP+ = a 7-oxosteroid + NADPH + H+.

Identifier: GO:0047022
Parent terms: is a steroid dehydrogenase activity, acting on the CH-OH group of donors, NAD or NADP as acceptor
Aspect: molecular function
Evidence codes: ISS sequence or structural similarity

Genes annotated directly (1):
- hsd11b2 (hydroxysteroid 11-beta dehydrogenase 2): enables, ISS (has input 7beta-hydroxycholesterol; has output 7-ketocholesterol; part of positive regulation of smoothened signaling pathway)
